# HOXA2 (homeobox A2)

Organism: Homo sapiens
Source: ChEA3 tissue library, adipose
Content: genes co-expressed with the factor in samples of this tissue

Co-expressed genes (300):
NUTF2P6, HNRNPA3, DPP3P2, NDUFB9P2, HNRNPA1L2, HSPD1P2, CYCSP1, RPL15P1, RP11-467N20.7, KRT89P, VDAC1P3, COX6CP16, C1DP2, CTD-2538A21.1, RP11-524L6.2, CTAGE12P, BET1P1, CHCHD3P1, RPS4XP20, PAICSP2, VDAC1P10, RPS4XP7, PSMD8P1, NPM1P37, SERBP1P3,
ABCD1P5, VDAC1P5, FABP3P2, RP11-672L10.5, BMI1P1, RP3-507I15.1, SOX2, FEN1P1, AC016772.4, RP3-514P16.1, AC092569.2, CTB-23I7.2, CYCSP38, THUMPD3P1, RP11-30K9.7, GAPDHP51, RP11-460I13.6, DDX5, CRIP3, GAPDHP44, PCNPP3, IGBP1P3, SH3GL1P2, TNNI3, ZFAND6P1,
VEZF1P1, RP5-1053E7.3, ARHGAP42P1, GAPDHP65, MYL7, PMPCAP1, RP4-570O12.2, TMPOP2, BRCA1, SUCLA2P3, RP13-347D8.1, RP3-352A20.1, SETP1, FDPSP1, NPM1P52, EEF1A1P24, RP11-411B10.5, DYNLL1P3, SEPHS1P4, CTC-448F2.6, RP13-93L13.2, RP4-764D2.1, TECRP2, TBCAP1, PA2G4P1,
MRPL2P1, RP11-265G8.3, OR7E162P, PIN4P1, KRT19P1, OLA1P1, NUTF2P7, GAPDHP63, EEF1A1P12, ATP5F1BP1, AC090945.1, PPP1R14BP2, VEZF1, NMD3P1, EEF1A1P16, NPM1P49, RP11-109P14.8, VDAC1P2, RP11-44N17.1, RPL7AP38, BTF3L4P1, YWHABP1, PRR13P4, RP11-164H5.1, TUBB8,
RP11-388B24.4, AC026271.5, PPP1R3A, AC092573.2, DCAF8L2, PA2G4P2, EIF5AP4, IMMTP1, FOXA1, RP11-538P18.1, NAP1L1P2, RP11-172C16.4, RP1-101G11.2, RPL7P5, AC016716.1, PES1P2, CTB-52I2.4, RBMXP1, COX5BP1, ATP5F1AP7, DNAJB1P1, DPP3P1, HSPD1P8, RP11-643G16.3, CTAGE10P,
FARSBP1, ALDOAP1, PKMP1, RP11-347C18.1, RP11-458F8.3, RCC2P4, PHB1P21, EEF1B2P2, UBE2D3P2, VDAC1P11, ALDOAP2, MYH6, TNRC18P2, RPL29P24, GAPDHP29, LAPTM4BP2, GAPDHP37, RPS8P6, AFG3L2P1, RP11-220H4.6, RPS8P3, RPL17P51, PKMP4, AC108039.1, KB-1205A7.1,
ANP32BP3, AC009413.2, RP11-229A12.2, RP11-567G24.1, RP11-379K17.5, RP11-347H15.2, EIF3LP3, RP11-429H5.1, LA16C-3G11.7, KRT18P33, RP11-478H16.1, MTCO1P24, CYCSP48, RPLP0P11, RANP5, EEF1A1P17, RPL36AP6, EEF1A1P38, CTC-398G3.2, NDUFB5P1, AC079305.5, ATP5MC2P1, AC114755.4, RP11-295H24.3, RP1-136J15.5,
SMARCE1P1, VPS35P1, RP11-12M9.4, ATP2A1, TNPO1P2, AC017079.3, AHCYP7, RPL24P4, COP1P1, ANP32AP1, SFN, RP4-654C18.1, PGAM1P2, RAB6C, CYCSP33, TCEA1P3, MEMO1P3, FOXN3P1, TUBBP8, RPL7AP60, IGBP1P4, RP11-543B16.2, RP11-12P19.2, AC104076.2, BTF3P4,
CTD-2061E19.1, CTA-714B7.4, AC104651.2, COPS5P1, RPS4XP19, MBNL2, EEF1DP5, ACTN3, RP11-516A11.1, SEPTIN7P7, CNOT7P1, RANP6, RP11-204K16.1, RP11-356M20.1, AC098824.6, AF131215.1, RP11-42O15.2, RP11-30M20.1, RNF5P1, RPL36AP21, MSL2, SP3P, CTD-2544L4.1, UBE2NL, POF1B,
RPL4P3, RPL12P21, PRMT1P1, FOXJ1, RP11-361A23.3, AP000619.6, RP11-313E4.1, RP11-389O22.4, RP11-77P16.1, GS1-309P15.4, VTI1BP1, CNBP, RP1-22N22.1, RP11-37J13.1, EXOC5P1, RP11-343B5.1, RP11-265B8.5, CTD-2102P23.1, RPSAP11, RPL4P2, RP11-440K22.1, CTD-2122P11.1, RPS7P6, RPS4XP21, RP11-272G22.2,
RPS17P2, RP11-104D3.2, UBE2Q2P10, RPL31P11, RP11-286H14.4, RP11-215P8.1, TCP1P1, RP3-406A7.3, RP11-561N12.1, GS1-590J6.2, RPS15AP25, RPSAP28, ATP6V1E1P1, RP11-395L14.17, EIF5AP2, AGER, RPS4XP6, RP11-666O2.5, IPO7P2, AC068137.13, FAF2P1, BTF3P7, RP11-106D4.3, SLC31A1P1, SBF1P1,
AC064850.4, GAS2L1P2, GMFBP1, RP11-214N15.5, RP11-154D3.1, AC099535.4, AC006445.6, SNX6P1, RP13-75G22.1, GJA6P, RPSAP25, RPSAP23, CHCHD3P3, EEF1GP3, ATP5PBP7, RP11-126D17.1, PRDM9, DDX6P1, H3P38, RP3-426I6.2, RP3-406A7.1, UBBP2, RPL10L, RP11-329A14.2, RP3-417G15.1
